Seoul virus SR11: curated Gene Ontology annotations
Source: UniProt-GOA
Evidence codes: ISS sequence or structural similarity

host cell Golgi membrane (cellular component, GO:0044178)
- GP (Envelopment polyprotein): located in, ISS

host cell endoplasmic reticulum membrane (cellular component, GO:0044167)
- GP: located in, ISS

host cell mitochondrion (cellular component, GO:0033650)
- GP: located in, ISS

host cell surface (cellular component, GO:0044228)
- GP: located in, ISS

virion membrane (cellular component, GO:0055036)
- GP: located in, ISS
